Organism: Homo sapiens
Source: Harmonizome dataset GO Molecular Function Annotations 2025
Set type: molecular function
Association: gene-molecular function associations from curated gene annotations
Measurement: association by literature curation

Genes (9):
PRKRA, BCDIN3D, TRUB1, RAN, DICER1, XPO5, TARBP2, DHX36, LIN28A

Gene set: pre-miRNA binding
Interacting selectively and non-covalently with a precursor microRNA (pre-miRNA) transcript, a stem-loop-containing precursor of microRNA. (Gene Ontology, GO_0070883)
Link: http://amigo.geneontology.org/amigo/term/GO:0070883
